# PD086171

Organism: Homo sapiens
Source: Probes & Drugs

Targets (12):
- FFP: biochemical pActivity 4.2
- KMT2A (lysine methyltransferase 2A): biochemical pActivity 4.85
- MEN1 (menin 1): biochemical pActivity 4.85
- MAPK1 (mitogen-activated protein kinase 1): biochemical pActivity 4.45
- LMNA (lamin A/C): biochemical pActivity 5.5
- MAPT (microtubule associated protein tau): biochemical pActivity 4.7
- POLB (DNA polymerase beta): biochemical pActivity 4.45
- ALDH1A1 (aldehyde dehydrogenase 1 family member A1): biochemical pActivity 5.15
- SMN1 (survival of motor neuron 1, telomeric): biochemical pActivity 4.7
- HPGD (15-hydroxyprostaglandin dehydrogenase): biochemical pActivity 5.05
- TNFRSF1A (TNF receptor superfamily member 1A): biochemical pActivity 5.47
- NPC1 (NPC intracellular cholesterol transporter 1): biochemical pActivity 5.45
